microRNA set: GLRX
Species: Homo sapiens
Database: miEAA, miRTarBase mature

microRNAs (24):
hsa-miR-103a-3p, hsa-miR-128-3p, hsa-miR-16-5p, hsa-miR-219a-1-3p, hsa-miR-26b-5p, hsa-miR-30a-5p, hsa-miR-342-5p, hsa-miR-363-5p, hsa-miR-4651, hsa-miR-4653-3p, hsa-miR-4654, hsa-miR-4664-5p, hsa-miR-4761-5p, hsa-miR-4769-5p, hsa-miR-5187-5p, hsa-miR-608, hsa-miR-6728-5p, hsa-miR-6737-5p, hsa-miR-6745, hsa-miR-6747-5p, hsa-miR-6812-5p, hsa-miR-6819-5p, hsa-miR-6880-5p, hsa-miR-6890-5p
